Organism: Aspergillus nidulans FGSC A4
Source: Gene Ontology annotations
Aspect: biological process
Evidence codes: IEA electronic annotation

Genes annotated directly (2):
- ANIA_01965 (ribose phosphate diphosphokinase subunit prs2): involved in, IEA
- ANIA_06711 (ribose phosphate diphosphokinase subunit PRS1): involved in, IEA

Further genes annotated to more specific terms (24):
aah1, adB, ade1, ade13, ANIA_00495, ANIA_00919, ANIA_02272, ANIA_03626, ANIA_04464, ANIA_04739, ANIA_05884, ANIA_05909, ANIA_06993, ANIA_07502, ANIA_08121, ANIA_08872, ANIA_09083, ANIA_10131, ANIA_10753, ANIA_10837, fmn1, gua1, pyrABCN, pyrG

GO term: ribonucleoside monophosphate biosynthetic process
The chemical reactions and pathways resulting in the formation of a ribonucleoside monophosphate, a compound consisting of a nucleobase linked to a ribose sugar esterified with phosphate on the sugar.
Identifier: GO:0009156
Synonyms: ribonucleoside monophosphate anabolism; ribonucleoside monophosphate biosynthesis; ribonucleoside monophosphate formation; ribonucleoside monophosphate synthesis
Parent terms: is a nucleoside monophosphate biosynthetic process
Child terms with annotated genes: purine ribonucleoside monophosphate biosynthetic process (16); pyrimidine ribonucleoside monophosphate biosynthetic process (7); FMN biosynthetic process (1)
